PMC12670342-IJC-158-775-s001.pdf-1-NR2C2_NR2C2
Homo sapiens, Harmonizome dataset Rummagene Transcription Factor Associations 2026

Study: PMC12670342
Set type: transcription factor
Association: gene-transcription factor associations from automated text-mining of biomedical literature
Measurement: association by text-mining

Genes (20):
- NR2E1 (nuclear receptor subfamily 2 group E member 1)
- NR4A1 (nuclear receptor subfamily 4 group A member 1)
- NR2F2 (nuclear receptor subfamily 2 group F member 2)
- NR3C2 (nuclear receptor subfamily 3 group C member 2)
- ESRRA (estrogen related receptor alpha)
- ESR2 (estrogen receptor 2)
- NR2E3 (nuclear receptor subfamily 2 group E member 3)
- NR2F6 (nuclear receptor subfamily 2 group F member 6)
- ESR1 (estrogen receptor 1)
- NR4A3 (nuclear receptor subfamily 4 group A member 3)
- NR4A2 (nuclear receptor subfamily 4 group A member 2)
- NR5A1 (nuclear receptor subfamily 5 group A member 1)
- ESRRB (estrogen related receptor beta)
- PGR (progesterone receptor)
- AR (androgen receptor)
- NR6A1 (nuclear receptor subfamily 6 group A member 1)
- NR2F1 (nuclear receptor subfamily 2 group F member 1)
- NR5A2 (nuclear receptor subfamily 5 group A member 2)
- NR3C1 (nuclear receptor subfamily 3 group C member 1)
- ESRRG (estrogen related receptor gamma)
